TWIST1 (twist family bHLH transcription factor 1)
Homo sapiens, DoRothEA

Confidence scale: A (highest, curated) to E (lowest, predicted from motifs or co-expression)

Confidence A, negative mode of regulation (4):
CDH1, ESR1, SRPX, TIMP1

Confidence A, positive mode of regulation (11):
AKT2, CD24, CDKN1A, CDKN2A, CLDN7, FOS, GLI1, MDM2, MMP2, NR2F1, VEGFA
